# mitotic G2/M transition checkpoint

Organism: Canis lupus familiaris
Source: Gene Ontology annotations
Aspect: biological process
Evidence codes: IBA biological aspect of ancestor; IEA electronic annotation

A cell cycle checkpoint that detects and negatively regulates progression from G2 to M phase as part of a mitotic cell cycle.

Genes annotated directly (4):
- BRCA1 (BRCA1 DNA repair associated): involved in, IBA
- CHFR (checkpoint with forkhead and ring finger domains): involved in, IBA; IEA
- NABP1 (nucleic acid binding protein 1): involved in, IBA; IEA
- NABP2 (nucleic acid binding protein 2): involved in, IBA; IEA

Genes annotated directly: involved in, IEA (6):
ETAA1, ATR, INIP, CDK5RAP3, INTS3, PABIR3

Further genes annotated to more specific terms (31):
ABRAXAS1 ATM BABAM1 BABAM2 BLM BRSK1 CDC6 CDK1 CLSPN DONSON DTL FOXN3 FUNDC2 HUS1 IER3 LOC119877459 LOC610150 MRE11 MRNIP NAE1 NBN NOP53 ORC1 PLK1 RAD17
RINT1 TAOK2 TICRR TOPBP1 UIMC1 ZNF830

Identifier: GO:0044818
Parent terms: is a mitotic cell cycle checkpoint signaling; is a negative regulation of G2/M transition of mitotic cell cycle
Child terms with annotated genes: mitotic G2 DNA damage checkpoint signaling (26); mitotic DNA replication checkpoint signaling (11)
